# Cornelia de Lange syndrome 3

Organism: Mus musculus
Source: Alliance of Genome Resources disease annotations
Evidence codes: IEA electronic annotation; TAS traceable author statement

A Cornelia de Lange syndrome that has material basis in heterozygous mutation in the SMC3 gene on chromosome 10q25.2.

Associated genes (1):
- Smc3 (structural maintenance of chromosomes 3): implicated, TAS (Smc3<tm1.2Toshi>) PMID:28408410 | implicated via orthology, IEA based on SMC3 (Dme), SMC3 (Hsa)

Identifier: DOID:0080507
Synonyms: CDLS3; Cornelia De Lange syndrome 3 with or without midline brain defects; SMC3-RELATED CONDITION
Parent terms: is a autosomal dominant disease; is a Cornelia de Lange syndrome
